Organism: Mus musculus
Source: Rat Genome Database disease ontology annotations
Evidence codes: IAGP association of genotype and phenotype; ISO sequence orthology

Genes annotated directly (4):
- Apoa1 (apolipoprotein A-I): ISO from CTD PMID:18458655
- Apob (apolipoprotein B): ISO from CTD PMID:18458655
- Hlcs (holocarboxylase synthetase (biotin- [propriony-Coenzyme A-carboxylase (ATP-hydrolysing)] ligase)): ISO from ClinVar PMID:25741868
- Ttpa (tocopherol (alpha) transfer protein): IAGP from MouseDO; ISO from OMIM; ISO from ClinVar PMID:10360777; 1 more

Disease: familial isolated deficiency of vitamin E
A vitamin metabolic disorder characterized by progressive spino-cerebellar ataxia, loss of proprioception, areflexia, and marked deficiency in vitamin E that has material basis in homozygous or compound heterozygous mutation in the TTPA gene on chromosome 8q12.
Identifier: DOID:0090028
Synonyms: ataxia and retinitis pigmentosa with isolated vitamin E deficiency; ataxia with isolated vitamin E deficiency; ataxia with vitamin E deficiency; AVED; familial isolated vitamin E deficiency; Friedreich ataxia phenotype with selective vitamin E deficiency
Parent terms: is a vitamin metabolic disorder; is a autosomal recessive cerebellar ataxia; is a Vitamin E Deficiency
